# Cytochrome bd-I iModulon

Organism: Escherichia coli K-12 MG1655
Source: iModulonDB, dataset precise815
Method: independent component analysis of an RNA expression compendium
Expression variance explained: 0.27%

Member genes:
- cydA (b0733): cytochrome bd-I ubiquinol oxidase subunit I [Energy production and conversion]
- cydB (b0734): cytochrome bd-I ubiquinol oxidase subunit II [Energy production and conversion]
- cydX (b4515): cytochrome bd-I ubiquinol oxidase subunit CydX [Function unknown]
- ybgE (b0735): cyd operon protein YbgE [Function unknown]
- ompW (b1256): outer membrane protein W [Cell wall/membrane/envelope biogenesis]

Category: Energy Metabolism
